Acyloxyacyl hydrolase (neutrophil)
Therapeutic Target Database, literature-reported target

Gene: AOAH
Synonyms: Acyloxyacyl hydrolase
EC number: EC 3.1.1.77
Function: Removes the secondary (acyloxyacyl-linked) fatty acyl chains from the lipid A region of bacterial lipopolysaccharides. By breaking down LPS, terminates the host response to bacterial infection and prevents prolonged and damaging inflammatory responses (By similarity). In peritoneal macrophages, seems to be important for recovery from a state of immune tolerance following infection by Gram-negative bacteria (By similarity).

Drugs by highest clinical status
Investigative: JZL195 (inhibitor)
